TE15-oesophagus
Homo sapiens, Enrichr library Achilles fitness

Set type: genes whose shRNA knockdown changes the fitness of a cancer cell line more than in other lines
Resource: http://www.broadinstitute.org/achilles

Fitness increased (136):
ADGRE3, GPR174, LEO1, DUX4, KRT4, UBE3B, TAS2R38, NR5A1, ARF4, PAFAH1B1, ARHGAP15, IARS2, HNF4G, ABHD17A, DUX4L8, SEPTIN3, LAMP1, MYEF2, POLR3G, TAF4, CCT5, CENPF, TAF2, MARCO, MAD1L1,
H2AC17, FDPS, MITF, MFHAS1, MRGPRF, SLC26A6, RBM19, EIF2B2, EPCAM, NSRP1, URI1, APBB1, PCDH15, ZC3HAV1, DDAH1, ADH6, PSIP1, STX12, RAB9A, TAF8, NR4A3, PTRH2, PSME1, POLE, CDC5L,
SNRPF, LRP3, CLSTN2, PTGER1, CD3G, DUX4L9, KCNA6, APBB3, SRSF2, DUX4L2, BAAT, SLC2A5, NRG1, OR3A1, HSPA8, SUZ12, TDRD9, MS4A6E, KRTAP23-1, LZIC, CDH3, ITGAV, ZFR, MAX, EFEMP1,
EXO1, H3-5, DHX37, TMEM14A, NDUFA8, TAAR2, HNRNPK, GTF2A1L, SEM1, MRPL37, DUX4L3, UCP3, PTCH1, OR2G3, PTPRCAP, CHRNB2, APC, ZNF107, RANBP2, MICU1, CASP8AP2, RAB40B, CAPZB, BPTF, WNK1,
HOXC10, PSMB5, IFNA10, CD72, ZNF345, RALBP1, MUC7, SLC37A1, PCDHGA10, ITPR3, AP2M1, PSMB1, USP49, BRD8, ETV6, SP3, ASNS, SYT13, DUX4L6, PGM3, MASTL, VRK3, SCO2, EIF2S2, DUX4L5,
AFF4, EIF4A3, BCHE, KDM3A, ACO2, CSE1L, LOC442028, PLA2G3, NDC1, RSAD1, DDB1

Fitness decreased (76):
- CAMKV (CaM kinase like vesicle associated)
- VN1R1 (vomeronasal 1 receptor 1)
- MEF2A (myocyte enhancer factor 2A)
- CYP1A2 (cytochrome P450 family 1 subfamily A member 2)
- HAUS1 (HAUS augmin like complex subunit 1)
- NTF3 (neurotrophin 3)
- TGIF1 (TGFB induced factor homeobox 1)
- NODAL (nodal growth differentiation factor)
- LSM1 (LSM1 homolog, mRNA degradation associated)
- ZBTB22 (zinc finger and BTB domain containing 22)
- GTF2H2B (general transcription factor IIH subunit 2B (pseudogene))
- SRP9 (signal recognition particle 9)
- TRIM34 (tripartite motif containing 34)
- U2AF1L4 (U2 small nuclear RNA auxiliary factor 1 like 4)
- CBR1 (carbonyl reductase 1)
- ELAVL1 (ELAV like RNA binding protein 1)
- OR1B1 (olfactory receptor family 1 subfamily B member 1)
- TRIM48 (tripartite motif containing 48)
- CKAP5 (cytoskeleton associated protein 5)
- PTENP1 (phosphatase and tensin homolog pseudogene 1)
- LILRA4 (leukocyte immunoglobulin like receptor A4)
- HEMK1 (HemK methyltransferase 1, mitochondrial release factors N(5)-glutamine)
- CD47 (CD47 molecule)
- SKA2 (spindle and kinetochore associated complex subunit 2)
- TOM1 (target of myb1 membrane trafficking protein)
- OIT3 (oncoprotein induced transcript 3)
- VANGL1 (VANGL planar cell polarity protein 1)
- TRIM6-TRIM34 (TRIM6-TRIM34 readthrough)
- PRKY (protein kinase Y-linked (pseudogene))
- ACTR2 (actin related protein 2)
- TRIM49D2 (tripartite motif containing 49D2)
- GTF2H2C_2 (GTF2H2 family member C, copy 2)
- PSMC4 (proteasome 26S subunit, ATPase 4)
- RGL4 (ral guanine nucleotide dissociation stimulator like 4)
- CABP1 (calcium binding protein 1)
- AKR1D1 (aldo-keto reductase family 1 member D1)
- MFN1 (mitofusin 1)
- TFAP4 (transcription factor AP-4)
- ALDOC (aldolase, fructose-bisphosphate C)
- TACC3 (transforming acidic coiled-coil containing protein 3)
- BUB1 (BUB1 mitotic checkpoint serine/threonine kinase)
- SULT2A1 (sulfotransferase family 2A member 1)
- NDUFS1 (NADH:ubiquinone oxidoreductase core subunit S1)
- RNASE4 (ribonuclease A family member 4)
- SLC10A6 (solute carrier family 10 member 6)
- SLC25A40 (solute carrier family 25 member 40)
- RSPH1 (radial spoke head component 1)
- ACAA1 (acetyl-CoA acyltransferase 1)
- PTEN (phosphatase and tensin homolog)
- HSDL2 (hydroxysteroid dehydrogenase like 2)
- DUS2 (dihydrouridine synthase 2)
- ZNF420 (zinc finger protein 420)
- ZNF281 (zinc finger protein 281)
- CHD2 (chromodomain helicase DNA binding protein 2)
- TRIM53AP (tripartite motif containing 53A, pseudogene)
- PAQR3 (progestin and adipoQ receptor family member 3)
- GTF2H2C (GTF2H2 family member C)
- TRIM51 (tripartite motif-containing 51)
- DSTYK (dual serine/threonine and tyrosine protein kinase)
- DCTN1 (dynactin subunit 1)
- GTF2H2 (general transcription factor IIH subunit 2)
- PC (pyruvate carboxylase)
- EEF1A1 (eukaryotic translation elongation factor 1 alpha 1)
- SPSB1 (splA/ryanodine receptor domain and SOCS box containing 1)
- STRN (striatin)
- PPP2R2A (protein phosphatase 2 regulatory subunit Balpha)
- GSK3B (glycogen synthase kinase 3 beta)
- HCFC2 (host cell factor C2)
- NFATC3 (nuclear factor of activated T cells 3)
- CENPA (centromere protein A)
- MAN1A2 (mannosidase alpha class 1A member 2)
- ANXA1 (annexin A1)
- CRYBB2 (crystallin beta B2)
- GTSE1 (G2 and S-phase expressed 1)
- OGG1 (8-oxoguanine DNA glycosylase)
- PARP16 (poly(ADP-ribose) polymerase family member 16)
